Disease: BILATERAL CLEFT LIP
Species: Rattus norvegicus
Database: Rat Genome Database disease ontology annotations
Description: A non-midline cleft of the upper lip on the left and right side.
Identifier: DOID:9004934
Synonyms: Bilateral cheiloschisis; Both sided cleft lip; Right and left cleft lip
Parent terms: is a cleft lip
Child terms with annotated genes: blepharocheilodontic syndrome (2); Holoprosencephaly, Ectrodactyly, and Bilateral Cleft Lip/Palate (1)
Evidence codes: ISO sequence orthology

Genes annotated directly (10):
- Cacna1c (calcium voltage-gated channel subunit alpha1 C): ISO from ClinVar
- Chd7 (chromodomain helicase DNA binding protein 7): ISO from ClinVar PMID:25741868
- Ddx3x (DEAD-box helicase 3, X-linked): ISO from ClinVar PMID:25741868
- Gja1 (gap junction protein, alpha 1): ISO from ClinVar PMID:28492532
- Grin2b (glutamate ionotropic receptor NMDA type subunit 2B): ISO from ClinVar PMID:28492532
- Hoxc13 (homeobox C13): ISO from OMIA PMID:28011715
- Kmt2d (lysine methyltransferase 2D): ISO from ClinVar
- Plekha5 (pleckstrin homology domain containing A5): ISO from ClinVar PMID:25741868
- Tmco1 (transmembrane and coiled-coil domains 1): ISO from ClinVar PMID:25741868
- Zfhx4 (zinc finger homeobox 4): ISO from ClinVar PMID:25741868

Further genes annotated to more specific terms (3):
- Ctnnd1 (catenin delta 1)
- Cdh1 (cadherin 1)
- Fgfr1 (Fibroblast growth factor receptor 1)
